# Noonan syndrome 5

Organism: Homo sapiens
Source: Alliance of Genome Resources disease annotations
Evidence codes: IAGP association of genotype and phenotype; IEA electronic annotation

A Noonan syndrome that has material basis in mutation in the RAF1 gene.

Associated genes (1):
- RAF1 (Raf-1 proto-oncogene, serine/threonine kinase): implicated via orthology, IEA based on Raf1 (Mmu) | implicated, IAGP

Identifier: DOID:0060583
Synonyms: NS5
Parent terms: is a autosomal dominant disease; is a Noonan syndrome
